carnosine N-methyltransferase activity
Saccharomyces cerevisiae S288C, Gene Ontology annotations

Catalysis of the reaction: S-adenosyl-L-methionine + carnosine = S-adenosyl-L-homocysteine + anserine + H+.

Identifier: GO:0030735
Parent terms: is a S-adenosylmethionine-dependent methyltransferase activity
Aspect: molecular function
Evidence codes: IBA biological aspect of ancestor; IDA direct assay

Genes annotated directly (2):
- YNL092W (S-adenosylmethionine-dependent methyltransferase): enables, IDA PMID:26001783; IBA
- YMR209C (uncharacterized protein): enables, IBA
